Organism: Homo sapiens
Source: ChEA3 tissue library, liver
Content: genes co-expressed with the factor in samples of this tissue

Co-expressed genes (300):
ZNF235, RP11-526D8.11, KLHL11, ZNF699, KDM5A, ERCC6L2, SNX13, APC, ZSCAN12, CLASP2, KCNIP4, PAPOLG, ZZZ3, LNPEP, CHD9, G2E3, SMU1, SETX, SP4, PBRM1, ZNF800, ZNF184, TOPORS, TCEA1P4, RFX3,
KDM4C, ACAP2, GDAP2, TRAF6, USP34, KLHL28, SLK, RPL31P58, RIF1, ZNF225, RALGAPA1P1, ATAD2B, ZNF12, RAPGEF6, REST, STRN, ZNF678, BRWD1, ZDHHC21, USP37, AC006042.8, SMARCAD1, CEP85L, BIRC6, TRIP12,
SLF2, TOP2B, BDP1, SMC5, VPS13B, RSBN1, INTS2, RBM15, ZNF227, DNAJB14, VCPIP1, ZNF708, GIGYF2, RBM12, ATM, LTN1, DPY19L1P1, RP4-593M8.1, TNKS2, SLC2A3P4, ZNF644, ZNF660, SLC4A7, TMPPE, ZNF85,
KLHL9, RAD51B, TAF1B, POFUT3, PCM1, MTF2, PPP1R12A, ZNF510, HAUS6, USP45, AKAP10, DDX6, TOGARAM1, EXOC5, MATR3, RC3H2, ZNF280C, PHIP, FOCAD, ZNF430, ZNF573, KIAA0586, KIDINS220, RAB39B, SENP6,
SNAPC3, CDC42P1, NEK1, PNPT1P1, ANKRD36, MAP3K7, SMARCA5, PIKFYVE, RICTOR, HMGB3P9, ZNF460, ZNF292, ATRX, AGTPBP1, RO60, RBM12B, ACVR2B, MCPH1, SOCS4, RP11-330C7.3, DNM1P47, CDK13, CPSF2, ALMS1, BTBD7,
PGAP1, NCOA1, NAA25, GAPVD1, SP3, ASCC3, RP11-401N16.2, FBXO30, SENP5, FANCM, PRR14L, GNPTAB, ZNF624, DPP8, ZFR, SLC30A6, AQR, MIS18BP1, RLF, RLIM, RALGAPA1, TBCK, BCLAF1, MED13, ZNF230,
SPRTN, PDS5B, RBAK, AL109923.1, NUP133, RP11-613C6.4, ZNF426, ZBED6, AC002543.2, TASOR, USP25, RANBP2, RP1-261D10.1, MARCHF7, FBXO33, VPS13C, FRYL, ZNF551, BLTP1, STK17B, TCF12, HSPA13, FBXO34, ZNF451, SBNO1,
FER, R3HCC1L, ASXL2, MLANA, UBXN7, SRFBP1, ACTR3, CDC73, PCNX4, NPAT, ANKRD13C, ZNF180, RASA1, RP11-263C24.3, AC007256.5, CEP97, PRPF40A, PACRGL, HACE1, RP11-1070B7.3, MTCO3P29, VIRMA, HIPK1, WDFY1, KRABD5,
ZNF100, DLG1, NIPBL, MTND4P15, ZNF782, USP33, PKN2, APPBP2, ATF7IP, SLC60A2, AP4E1, MFAP3, PLCG2, CAB39, UBR5, RP11-792A8.3, PHACTR2, AC096921.2, UBR1, POMK, MCMBP, RP11-277I20.2, DPY19L1P2, RNF169, MTMR8,
ATP11B, NAA15, NSD1, CEP350, UVRAG, CCP110, ARID4B, TMEM106B, HSPD1P11, RC3H1, BRWD3, MKLN1, WDFY3, PIK3C2A, SKIC3, ZNF543, TTC21B, TBC1D5, UTRN, ZNF772, ATP7A, PPP6R3, ZNF106, RPL23AP23, RANBP6,
DMXL1, BTBD18, TRAPPC10, ZNF441, VPS13A, UTP20, ZNF221, MGA, FERRY3, ZNF737, MIOS, SCAF8, RESF1, DDHD2, ZBTB11, PTPN4, RIC1, DOCK8, AP3B1, DDHD1, RB1, HMGB1P14, ZNF594, ZBTB6, RP11-767L7.1,
SLFN12, SMCHD1, CAPN7, ZNF555, PMS2, PTAR1, NSFP1, MED23, SUMO2P8, AGO2, AC159540.14, OSTCP8, IREB2, ZNF233, RP11-176H8.1, PRMT9, INPP4A, RIMBP3C, ERBIN, CWC22, ANAPC1, RPS6KB1, FAR1, ZCCHC7, DDX20

Transcription factor: ZNF484 (zinc finger protein 484)
